Apoptosis suppressors, FerrDb: gene and evidence
Organism: Homo sapiens

PCGF2: GOBP: negative regulation of apoptotic process [PCGF2 inhibits Apoptosis; go]
BMI1: GOBP: negative regulation of apoptotic process [BMI1 inhibits Apoptosis; go]
PHIP: GOBP: negative regulation of apoptotic process [PHIP inhibits Apoptosis; go]
BRCA1: GOBP: negative regulation of apoptotic process [BRCA1 inhibits Apoptosis; go]
CNTFR: GOBP: negative regulation of apoptotic process [CNTFR inhibits Apoptosis; go]
GDF5: GOBP: negative regulation of apoptotic process [GDF5 inhibits Apoptosis; go]
SLC1A1: GOBP: negative regulation of apoptotic process [SLC1A1 inhibits Apoptosis; go]
HSPA8: GOBP: negative regulation of apoptotic process [HSPA8 inhibits Apoptosis; go]
TWIST1: GOBP: negative regulation of apoptotic process [TWIST1 inhibits Apoptosis; go]
PTMA: GOBP: negative regulation of apoptotic process [PTMA inhibits Apoptosis; go]
MED1: GOBP: negative regulation of apoptotic process [MED1 inhibits Apoptosis; go]
RB1: GOBP: negative regulation of apoptotic process [RB1 inhibits Apoptosis; go]
WNT7A: GOBP: negative regulation of apoptotic process [WNT7A inhibits Apoptosis; go]
CTNNB1: GOBP: negative regulation of apoptotic process [CTNNB1 inhibits Apoptosis; go]
CTNNA1: GOBP: negative regulation of apoptotic process [CTNNA1 inhibits Apoptosis; go]
PPARA: GOBP: negative regulation of apoptotic process [PPARA inhibits Apoptosis; go]
MCL1: GOBP: negative regulation of apoptotic process [MCL1 inhibits Apoptosis; go]
BCL2L1: GOBP: negative regulation of apoptotic process [BCL2L1 inhibits Apoptosis; go]
BAX: GOBP: negative regulation of apoptotic process [BAX inhibits Apoptosis; go]
GRIA4: GOBP: negative regulation of apoptotic process [GRIA4 inhibits Apoptosis; go]
ELL3: GOBP: negative regulation of apoptotic process [ELL3 inhibits Apoptosis; go]
SCG2: GOBP: negative regulation of apoptotic process [SCG2 inhibits Apoptosis; go]
CCL5: GOBP: negative regulation of apoptotic process [CCL5 inhibits Apoptosis; go]
CCL2: GOBP: negative regulation of apoptotic process [CCL2 inhibits Apoptosis; go]
MAPKAP1: GOBP: negative regulation of apoptotic process [MAPKAP1 inhibits Apoptosis; go]
